GO term: peristalsis
Species: Danio rerio
Database: Gene Ontology annotations
Description: A wavelike sequence of involuntary muscular contraction and relaxation that passes along a tubelike structure, such as the intestine, impelling the contents onwards.
Identifier: GO:0030432
Parent terms: is a phasic smooth muscle contraction
Aspect: biological process
Evidence codes: IMP mutant phenotype; ISS sequence or structural similarity

Genes annotated directly (5):
- cald1a (caldesmon 1a): acts upstream of or within, IMP PMID:22316291
- flna (filamin A, alpha (actin binding protein 280)): acts upstream of or within, IMP PMID:35981053
- gdnfa (glial cell derived neurotrophic factor a): involved in, ISS
- shroom4 (shroom family member 4): acts upstream of or within, IMP PMID:36379543
- tfap2b (transcription factor AP-2 beta): acts upstream of or within, IMP PMID:35874825
